vulval cell
Caenorhabditis elegans, WormBase anatomy annotations

Hermaphrodite vulva

Identifier: WBbt:0004450
Parent terms: is a vulval syncytia precursor

Genes expressed here (4):
- egl-17 (uncharacterized protein): WBPaper00005841
- lag-2 (Protein lag-2): WBPaper00038408
- nhr-57 (Nuclear hormone receptor family member nhr-57): WBPaper00056812
- zmp-1 (Matrix metalloproteinase-A): WBPaper00004481
